# OTX2 (orthodenticle homeobox 2) (part 1 of 7)

Organism: Homo sapiens
Source: UniBind robust binding sites
Method: ChIP-seq peaks with a well-placed motif match, within 1000 bases of a transcription start site; from most of the collection's experiments

Genes with a site, most supported first (18475):
GNB1, Y_RNA, CACHD1, PBX1-AS1, POU2F1, LINC02774, ENSG00000289412, JMJD1C, PPRC1, ENSG00000289518, CLPB, CBX5, ATP5F1B, RAB3IP, DUSP6, ENSG00000279939, LINC02453, AL160154.1, SLITRK6, EFCAB11, ENSG00000259053, DICER1, DICER1-AS1, CCPG1, PIERCE2,
NEDD4, ENSG00000240163, GGA2, SNORD118, NUFIP2, ARSG, SLC16A6, ZNF791, ZNF490, LIN37, AC010976.1, Z82244.2, DZIP3, GRAMD1C, MYLK, EEF1A1P25, PEX5L, AFF1, CLCN3, ENSG00000286970, TMED7, TMED7-TICAM2, TCOF1, ECHDC1, ENSG00000288985,
RDH10, RPL7, KDM4C, PTPRD, VCP, TRPM3, TNC, NHS, RNF207, ENSG00000226944, KIF1B, CROCC, LINC02596, STPG1, FAM76A, AL020997.5, XKR8, AL512288.1, ATP5IF1, ENSG00000290123, PHACTR4, TAF12, YTHDF2, ENSG00000289291, RBBP4,
TSLIG1, MRPS15, CLDN19, MED8, SZT2, ENSG00000291138, USP1, ENSG00000228056, LEPR, LEPROT, CTH, ADGRL2, HS2ST1, AL356488.2, SCARNA2, TTF2, CD101-AS1, LIX1L-AS1, RBM8A, ENSG00000280778, ENSG00000289565, ENSG00000206828, LINC00869, APH1A, C1orf54,
TARS2, ARNT, JTB, JTB-DT, UHMK1, HSD17B7, ENSG00000225122, GORAB-AS1, GORAB, KLHL20, DHX9, ENSG00000287808, IPO9, IPO9-AS1, NEK2-DT, FLVCR1, FLVCR1-DT, PROX1-AS1, LINC02869, RAB3GAP2, NVL, ENSG00000237193, ENSG00000229291, ZBTB18, JCAD,
CREM, DDX50, AC010163.1, BTAF1, OGA, KCNIP2-AS1, AL513324.1, WDR11-DT, WDR11, CTBP2, BET1L, RIC8A, CLP1, TMEM258, FEN1, MIR611, INCENP, AP002793.1, INTS5, ZBTB3, SF1, ENSG00000269038, AP001107.5, MRPL11, NDUFV1,
AP003385.3, NARS2, PRCP, DLG2, FZD4, FZD4-DT, AP000676.5, IFT46, ROBO3, CACNA2D4, AC005342.2, CD27-AS1, ENSG00000214826, LOC374443, BORCS5, LOH12CR2, MGST1, ETNK1, DDX11, DDX11-AS1, FGD4, AC011603.3, LOC122455340, COPZ1, HSD17B6,
PRIM1, DDIT3, TSPAN31, CYP27B1, KRR1, CDK17, RNU4-41P, ENSG00000290033, SIRT4, HPD, GTF2H3, EIF2B1, GLT1D1, NBEA, AKAP11, KLF12, LRP10, ACIN1, NRL, SIPA1L1, PTGR2, ENSG00000258653, SAMD15, TMED8, SEL1L,
LINC02309, GSC, ENSG00000285205, MOK, SLC12A6, KNL1, TMEM87A, GANC, HYPK, LINC03065, MYO1E, ZNF609, ENSG00000261423, STRA6, CPLX3, MPI, SCAPER, LOC101929457, EFL1, CHD2, TTC23, LRRC28, NUBP2, SPSB3, AC004233.3,
AC108134.2, LINC00921, ENSG00000290183, POLR3E, MAZ, AC009133.4, CDIPT, AC120114.2, CDIPTOSP, SEZ6L2, ASPHD1, TBC1D10B, RPGRIP1L, FTO, RIPOR1, AC027682.6, ADAT1, BCO1, ENSG00000279841, INPP5K, VAMP2, VTN, RASL10B, NPEPPSP1, ENSG00000279602,
NMT1, DCAKD, HEXIM2, ENSG00000224505, NPEPPS, SP2, ENSG00000264920, KAT7, PRR11, SKA2, MAP3K3, SMARCD2, CEP95, FDXR, JPT1, MIR4740, TGIF1, MTCL1, PRELID3A, C18orf15, CFAP53, WDR7, TXNL1, ENSG00000264116, BSG,
ABCA7, MYDGF, ALKBH7, KHSRP, TRIP10, NFILZ, PDE4A, SPC24, ZNF491, AC008543.5, ZNF433-AS1, ENSG00000286098, ZNF93, ENSG00000268620, CAPNS1, RABAC1, ZNF574, ENSG00000289115, ENSG00000213904, ZNF576, IRGQ, SRRM5, SAE1, SULT2B1, VRK3,
ZNF473, U2AF2, KCNF1, MIR3681HG, HADHA, HADHB, COX7A2L, CNRIP1, TIA1, HK2, KRCC1, AC073987.1, EPB41L5, BIN1, WDR33, CD302, AC009961.4, SLC4A10, AC062022.2, AC011303.1, BBS5, ENSG00000251569, WIPF1, COQ10B, FTCDNL1,
CFLAR, PIKFYVE, LANCL1, CUL3, SCLY, NRSN2, NXT1, ENSG00000234832, SLC12A5, NCOA3, KCNB1, ADNP, ENSG00000130703, ENSG00000226580, ITSN1, CRYZL1, CECR3, GAS2L1, PES1, DDX17, ZBED4, JAGN1, THRB, CLASP2, CTNNB1,
ZNF589, GNAI2, ABHD14B, ACY1, NSUN3, DHFR2, POLQ, RUVBL1, TMCC1, XRN1, AC092925.1, TM4SF18, SLC33A1, ENSG00000284952, LOC105374174, LINC01322, SEC62, FHL1P1, UCHL1, UCHL1-DT, OCIAD2, POLR2B, NOA1, ANKRD17, G3BP2,
USO1, HNRNPD, ENSG00000272677, RN7SKP244, TIGD2, SMARCAD1, SMARCAD1-DT, BMPR1B, UBE2D3, GSTCD, CCNA2, BBS12, ENSG00000224786, NUDT6, SLC7A11, TRIM2, NAF1, PALLD, AADAT, AGA, WWC2, WWC2-AS2, MYO10, EGFLAM, ISL1,
ISL1-DT, SNX18, ENSG00000289152, POC5, ENSG00000248127, COX7C, GIN1, PPIP5K2, PPP2CA, MIR3661, ENSG00000270177, ENSG00000272772, NEUROG1, HNRNPA0, MATR3, DIAPH1, ENSG00000285605, CSF1R, LOC102546299, ENSG00000253978, TLX3, ENSG00000275038, HNRNPH1, BLOC1S5, BLOC1S5-TXNDC5,
TMEM14B, TMEM14B-DT, ENSG00000272162, SOX4, CARMIL1, H2BC5, ENSG00000289117, ENSG00000291338, ZNF391, SCAND3, ENSG00000224157, PPP1R11, SNORD48, SNHG32, NEU1, KIFC1, HMGA1, ENSG00000288879, USP49, GTPBP2, MAD2L1BP, ENSG00000226840, PRDM1, AL121970.1, LOC102723690,
PLAGL1, IPCEF1, CNKSR3, LOC101928868, MALSU1, LINC02981, TRIL, GTF2IRD1, HSPB1, PSMC2, CREB3L2-AS1, ABCF2, ABCF2-H2BK1, LOC105375840, MIR124-2HG, RRS1, RRS1-DT, LOC101927040, RUNX1T1, FSBP, RRM2B, ENSG00000246263, ENSG00000289653, TMEM74, AC016405.2,
RNF139, RNF139-DT, AGO2, ENSG00000280303, LY6S-AS1, RPS6, CEMIP2, RORB, C9orf40, ENSG00000203321, POLE3, C9orf43, PHYHD1, FAM78A, MID1, PCYT1B, BTK, RPL36A, RPL36A-HNRNPH2, GLA, HNRNPH2, SLC25A53, DFFA, RNU1-2, CDC42,
ENSG00000285752, SYF2, AL031432.4, ENSG00000229388, GMEB1, AL354919.2, ERMAP, SVBP, LOC107984948, MUTYH, TOE1, JAK1, ENSG00000288804, FUBP1, EXTL2, AC104506.1, AL359258.2, SLC25A24, SLC16A1, ENSG00000226419, SRGAP2C, RUMY2, RNVU1-6, ENSG00000233396, AC239799.2,
LOC100420658, Z97198.1, PRDX6-AS1, RABGAP1L, RGSL1, LINC01686, TSEN15, TMEM9, UTP25, LINC01132, PIP4K2A, AL158834.2, FRMPD2, CSTF2T, ITPRIP, TCF7L2, GRK5, IKZF5, ACADSB, RNF141, IRAG1-AS1, BTBD10, ENSG00000254789, ENSG00000289116, HPS5,
BDNF, RCN1, LMO2, CD82, CELF1, TMEM109, TTC9C, HNRNPUL2, HNRNPUL2-BSCL2, WDR74, RNU2-2, TALAM1, RBM4B, ARHGEF17, UVRAG, DDIAS, DPAGT1, TSPAN9, FERRY3, RAD51AP1, PEX5, AC018653.1, ETNK1-DT, TUBA1B, ENSG00000258017,
TUBA1A, SMUG1, CS, ENSG00000257303, BAZ2A, STAT6, SSH1, DAO, C12orf76, VPS29, RBM19, AC125603.1, BICDL1, AL590787.1, NUP58, HMGB1, USPL1, GTF2F2, ENSG00000205105, SETDB2, ENSG00000176124, ENSG00000234421, SPRY2, MCF2L, METTL17,
EFS, SDR39U1, ENSG00000258744, G2E3, GNG2, HIF1A, ACTN1, ACTN1-DT, ENSG00000259687, ZDHHC22, TRIP11, GSKIP, AL137786.3, GJD2, GJD2-DT, ENSG00000175779, GPR176, BMF, CTDSPL2, ENSG00000259595, TRIM69, SEMA6D, DTWD1, FAM227B, RNU5B-1,
ZWILCH, RPL4, BBS4, HIGD2B, AC027243.1, HMG20A, PEAK1, SNHG21, AC105339.6, NAGPA-AS1, CDR2, CDR2-DT, UBFD1, EARS2, NFATC2IP, NQO1, NQO1-DT, NUDT7, TCF25, SERPINF1, DLG4, SOX15, PRPSAP2, TEFM, NLE1,
ERBB2, PGAP3, KLHL11, ENSG00000267765, ACBD4, CDC27, CUEDC1, VEZF1, CCDC47, DDX42, AP005271.1, AC011731.1, KATNAL2, AC012615.4, GADD45B, ZNF77, TLE2, HDGFL2, AC011498.1, PNPLA6, BRD4, RAB3A, AC005759.1, ZNF101, ZNF66,
ZNF431, ZNF724, ZNF302, SCGB2B2, ENSG00000279329, ZNF566, ZNF566-AS1, ZNF529, ZNF529-AS1, ZNF875, YIF1B, ENSG00000288919, EXOSC5, BCKDHA, TOMM40, ENSG00000267282, CRX, IZUMO1, HSD17B14, MED25, PPP2R1A, RPL28, ZNF548, ENSG00000269533, ENSG00000290112,
DNMT3A, CDC42EP3, HNRNPLL, ENSG00000271707, DCTN1, CHCHD5, RAB3GAP1, LINC01960, GULP1, ENSG00000280083, CPS1, IKZF2, AC079610.1, CDK5R2, ARMC9, EFHD1, NRSN2-AS1, PANK2, ENSG00000229539, ENSG00000230990, TP53INP2, GSS, MYH7B, ADNP-AS1, LSM14B,
ENSG00000289236, NRIP1, CCDC117, NIPSNAP1, ZMAT5, UQCR10, MCHR1, IQSEC1, NKIRAS1, ENSG00000228791, SLC25A38, AC104850.2, SLC26A6, RBM5-AS1, IFRD2, PCBP4, HESX1, APPL1, SLC35A5, ATG3, RABL3, GTF2E1, ENSG00000239523, DZIP1L, SPSB4,
EIF5A2, AC061708.1, ATP11B, ENSG00000240063, ABCF3, DRC9, RPL35A, SMIM20, RBPJ, UGDH, AASDH, ENSG00000269921, LINC02380, CCNG2, PRDM8, GPRIN3, GRID2, ENSG00000249599, CENPE, ENSG00000248740, OSTC, ENSG00000230671, AFG2A, OTUD4, FBXW7,
ENSG00000288637, NPY1R, CPE, SORBS2, CDH10, EMB, MTREX, DHX29, GPBP1, PIK3R1, MAP1B, ENSG00000285804, ANKDD1B, AC093298.2, HSPA4, AC113410.4, CDC25C, ENSG00000120709, ARHGAP26, NR3C1, RBM27, RBM27-POU4F3, JAKMIP2-AS1, DCTN4, MAML1,
MIR4638, LNC-LBCS, H4C2, ENSG00000204709, TRIM26, TRIM39, HCG18, ENSG00000270604, NRM, RGL2, ENSG00000289100, UQCC2, GUCA1A, DST, PKIB, EPB41L2, NHSL1, ARID1B, FAM120B, DLL1, IGF2BP3, HNRNPA2B1, CBX3, MPLKIP, SUGCT,
VOPP1, LINC02932, ENSG00000004866, ENSG00000286171, AC073140.2, SLC4A2, RP1L1, PCM1, CCDC25, RNU6-1276P, RMDN1, SDC2, RPL30, ENSG00000288752, RNU6-1092P, YWHAZ, RIMS2, ENSG00000253438, LRATD2, MTAP, ENSG00000264545, GAS1RR, ZNF484, PTCH1, ENSG00000289227,
PRPF4, CDC26, AL138895.1, AL137024.1, RPL35, ARPC5L, SLC25A25, PRRC2B, WDR5, ENSG00000273249, MBTPS2, ACOT9, DMD, CLDN2, LINC03098, FIRRE, EFHD2, LOC124903852, RNU1-1, AL137802.2, IGSF21, GRHL3, WDTC1, ENSG00000224311, WASF2,
AC117945.1, LOC124904023, RAD54L, CDCP2, NFIA, MIR6068, ALG6, AL157944.1, C1orf52, LMO4, LRRC8B, CNN3, FRRS1, TAF13, CIMAP3, NBPF20, SEMA6C, ENSG00000289288, PIP5K1A, PBXIP1, PBX1, ENSG00000272205, KIFAP3, RABGAP1L-DT, ENSG00000228918,
RN7SKP126, PFKFB2, YOD1, HNRNPU, KIAA1217, ARHGAP21, PARD3, CISD1, TYSND1, DNAJB12, SAMD8, GLUD1, PTEN, PLCE1-AS2, MARVELD1, LINC02681, NT5C2, LOC105378482, SMC3, ARFIP2, TIMM10B, ENSG00000283977, LMO1, BBOX1, ENSG00000177447,
PAX6, ENSG00000281880, ENSG00000285283, AMBRA1, TUT1, ENSG00000255508, COX8A, ENSG00000256100, B4GAT1, B4GAT1-DT, TOP6BL, DGAT2, DGAT2-DT, ENSG00000255507, THAP12, GVQW3, AP002802.1, CCDC90B, MAML2, CWF19L2, CUL5, AP003307.1, POGLUT3, ESAM, ESAM-AS1,
PRDM10, PRDM10-DT, AP002856.1, GNB3, NECAP1, ENSG00000279865, ENSG00000255958, PDE6H, PPFIBP1, PUS7L, IRAK4, TUBA1C, SP1, CD63, CD63-AS1, MYL6B, MARCHF9, RASSF3, RASSF3-AS1, TBC1D30, LINC02420, SLC6A15, IKBIP, POLR3B, ENSG00000257426,
PSMD9, ENSG00000256950, AC069503.4, AMER2, MAB21L1, SPART-AS1, SPART, ENSG00000226519, SMIM2-AS1, TPT1, ENSG00000170919, INTS6-AS1, PCDH8, SLAIN1, GPR180, LIG4, APEX1, AJUBA, SLC7A8, DTD2, ENSG00000203546, NUBPL, ENSG00000257155, SRP54, ENSG00000258704,
AL359233.1, DNAAF2, VCPKMT, PELI2, AL138995.1, AL161757.5, ENSG00000258592, HSPA2, EXD2, LINC02299, BCL11B, LINC02323, ATP5MJ, PLCB2, CHAC1, ZNF106, SERINC4, AFG2B, DMXL2, GNB5, PRTG, CSNK1G1, TIPIN, SEMA4B, AC091544.7,
NR2F2-AS1, ENSG00000262801, ENSG00000279415, KNOP1, IQCK, UQCRC2, AC092119.2, ZNF668, AC135050.4, SALL1, LOC105371256, AARS1, DDX19B, ZNF821, AC009127.1, ZFP1, PHF23, ZBTB4, ENSG00000181222, TP53, WRAP53, PER1, SMCR8, TOP3A, AC004448.1,
ALDH3A2, SPECC1, UNC119, FLOT2, AC024267.6, SOCS7, GSDMA, KRT42P, ARL4D, ENSG00000264914, AC080038.2, ENSG00000265262, CDC42EP4, PRPSAP1, AANAT, LOC105274304, ENSG00000279572, LINC01895, ZBTB14, GACAT2, ATP5F1A, MRO, TCF4, PIGN, RPS15,
REEP6, PCSK4, DUS3L, EVI5L, ZNF266, ENSG00000287275, GIPC1, BST2, BISPR, MVB12A, AC010319.3, ATP13A1, ZNF737, ENSG00000268892, ZNF573, ENSG00000267422, RAB4B, ENSG00000171570, ZNF428, EML2, ENSG00000279407, SLC1A5, TPRX1, ZNF865, ENSG00000223734,
AGBL5, AGBL5-AS1, MPV17, NDUFAF7, CEBPZ, AC012368.1, SFT2D3, AC012066.2, GORASP2, CIRSR, SCRN3, RN7SL820P, HSPD1, HSPE1, HSPE1-MOB4, IMPDH1P10, TMEM237, AC007279.2, NOP58, XRCC5, UBOX5, FASTKD5, ZMYND8, ENSG00000289895, PARD6B,
PFDN4, ADRM1, HUNK, TXNRD2, MIF, RHBDD3, EWSR1, TCN2, OSBP2, MRTFA, ACO2, PHF5A, NFAM1, CNTN4, ARL8B, SRGAP3, SRGAP3-AS4, THUMPD3-AS1, ANO10, CSPG5, ENSG00000174840, AC092418.2, ATXN7, PRICKLE2, BBX,
IFT57, GOLGB1, ENSG00000288868, KLF15, ERICH6, ERICH6-AS1, PDCD10, SERPINI1, RPL22L1, AP2M1, DLG1, ZNF721, NSG1, NKX3-2, RBM47, AC104066.4, CFAP299, NKX6-1, ENSG00000246560, INTS12, PITX2, ENSG00000223006, JADE1, ENSG00000261268, RNF150,
ENSG00000151611, SH3D19, ENSG00000250488, TMA16, LINC02275, SNX25, ENSG00000243538, SLC1A3, RPL37, RIMOC1, ENSG00000251131, MOCS2, MOCS2-DT, KIF2A, HTR1A, BTF3, ENSG00000272525, F2RL1, MTX3, APC, AFF4, SKP1, MFAP3, FAM114A2, ATP6V0E1,
ENSG00000250256, RACK1, H3C2, H4C3, BRD2, ZBTB22, LEMD2, SNRPC, SCIRT, ENSG00000226803, SENP6, AL391840.3, AKIRIN2, FIG4, AK9, ASF1A, FAM184A, NCOA7, SLC18B1, AC004852.2, POLR1F, RNU2-29P, RPL31P38, COL1A2, DNAJC2,
ENSG00000290319, CNTNAP2, ENSG00000283402, EIF4EBP1, ENSG00000286878, AC084082.1, SULF1, LACTB2, XKR9, ENSG00000285579, PARAIL, TMEM67, OXR1, AC068228.3, ENSG00000243498, EFR3A, PTP4A3, ASTILCS, ENSG00000232104, ENSG00000231909, SPINK4, UBAP1, ZBTB5, TLE4, CDK20,
FAM120AOS, TSTD2, NCBP1, RAD23B, SET, NTNG2, TBL1X, RPS6KA3, ARAF, ENSG00000289890, WDR45, FHL1, MIB2, AL691432.2, PLCH2, ENSG00000289893, LZIC, NMNAT1, AL357140.2, EIF4G3, LACTBL1, LINC02800, INPP5B, CAP1, YBX1,
ENSG00000285728, RNU5D-1, TMEM59, PDE4B, SRSF11, RNA5SP50, IFI44L, ENSG00000284882, MIR4423, CDC14A, ENSG00000280186, MYBPHL, TENT5C, TENT5C-DT, SEC22B, ADAMTSL4, ENSA, LOC112268239, FLG-AS1, TPM3, KCNN3, ETV3L, AIM2, COPA, NCSTN,
ENSG00000228917, RXRG, METTL13, PIGC, AXDND1, XPR1, SNRPE, TMCC2, RD3, AC105275.1, USH2A, AC096642.1, HLX-AS1, TP53BP2, ENSG00000235371, SKIDA1, COMMD3, COMMD3-BMI1, ACBD5, LOC124906892, ENSG00000228816, ENSG00000229878, RN7SL847P, CUL2, DRGX,
TACR2, PLA2G12B, ADK, AP3M1, RGR, ATAD1, CFL1P1, KIF11, PLCE1, SLF2, AL138762.1, LZTS2, ABLIM1, PPFIBP2, AC091053.1, DENND2B, KCNJ11, GTF2H1, PRMT3, ENSG00000255288, SLC3A2, SNHG1, SNORD25, SNORD27, SNORD26,
SLC22A8, ENSG00000237363, BATF2, SYVN1, SCYL1, KAT5, RBM4, PC, POLD4, AP003419.2, PITPNM1, AP002336.1, PLEKHB1, RSF1, LINC02728, ENSG00000255502, AP001781.1, DIXDC1, LOC124902826, AP000997.2, ENSG00000289124, USP2-AS1, LOC101929227, ARHGAP32, ENSG00000255327,
KDM5A, CCDC77, CCND2, ENSG00000285901, TIGAR, MLF2, SLC2A3, PYROXD1, SCAF11, SLC38A1, AC025154.1, MAP3K12, HNRNPA1, ENSG00000289154, MBD6, TAFA2, RXYLT1, TMBIM4, ENSG00000228144, AC020656.1, USP44, ENSG00000257920, APAF1, BLTP3B, BLTP3B-DT,
IGF1, RAD9B, ENSG00000278993, RPL6, LINC00173, KDM2B, ENSG00000256742, ENSG00000286586, PITPNM2, COG3, MIR4704, TBC1D4, OSGEP, ENSG00000259060, TRD-AS1, TRAJ52, TRAJ51, TRAJ50, TRAJ49, TRAJ24, TRAJ23, ABHD4, ENSG00000279656, EMC9, TINF2,
ENSG00000289979, NOVA1-DT, MIS18BP1, LOC100422641, NEMF, RN7SL3, ENSG00000271484, PPP2R5E, MIR4708, DPF3, HISLA, RPL23AP11, TRPM1, SCG5-AS1, AQR, AC013652.2, RPL9P27, HAUS2, LRRC57, ENSG00000285942, LOC105370802, RPS27L, ENSG00000245750, ADPGK, FAM219B,
ZFAND6, LINC01569, SEPTIN12, SMIM22, ENSG00000261617, ABCA15P, ENSG00000283421, NSMCE1, NSMCE1-DT, ALDOA, ENSG00000288983, VKORC1, ENSG00000255439, SIAH1, AC025810.1, RN7SKP142, GINS3, AC009118.2, ENSG00000288854, ACADVL, ENSG00000288993, RANGRF, LINC00670, RPL23A, SNORD42B,
MYO18A, RNF135, NF1, MIR4733HG, MIR4733, AC004147.5, AP2B1, ENSG00000275688, CCL15, CDK12, EIF1, LOC124904138, HEXIM1, AC142472.1, PHOSPHO1, FLJ40194, PHB1, AC005920.2, MSI2, YPEL2, MED13, ENSG00000289293, POLG2, AC087289.5, SEPTIN9,
LINC01987, PDE6G, CLUL1, LOC124904242, RNF138, ENSG00000265008, PIK3C3, DYM, ME2, NEDD4L, NETO1, TMEM259, RNU6-2, ENSG00000279488, STXBP2, RPL21P130, KCTD15, ZNF260, AC092295.1, MIR641, SERTAD3, ERF, AC008622.2, ZC3H4, LMTK3,
AC011450.1, AKT1S1, TBC1D17, ZNF175, ENSG00000289967, PRPF31, TFPT, AC010745.2, ENSG00000227028, LINC01833, ENSG00000276670, XPO1, LOC107985767, ENSG00000289855, CCT7, TET3, TTC31, CCDC142, RETSAT, ELMOD3, ST3GAL5, CNGA3, AC092675.2, CNOT11, ENSG00000231747,
TMEM177, CLASP1, NIFK-AS1, NIFK, SPOPL, ENSG00000228043, NFE2L2, PRKRA, PJVK, AC068196.1, OSGEPL1, CCDC150, ENSG00000282836, BZW1, BZW1-AS1, ALS2, AC079354.3, NBEAL1, LINC01878, LOC124900533, ENSG00000289018, TRIB3, AL050403.2, MROH8, RPN2,
ENSG00000132832, ENSG00000235415, GNAS, D21S2088E, HSF2BP, RRP1B, ENSG00000271275, YDJC, TNRC6B, NAGA, Z99716.2, PHF21B, ITPR1, ITPR1-DT, RAF1, RPL32, ANKRD28, RPL15, PDCD6IP, PDCD6IP-DT, ENSG00000230067, KIF15, CDC25A, NICN1, ENSG00000283189,
DUSP7, EOGT, RIOX2, GABRR3, DCBLD2, COL8A1, ENSG00000184220, RDUR, KALRN, LINC02614, ENSG00000251011, AC110716.1, ZBBX, SKIL, ECT2, DNAJB11, TBCCD1, TNK2, ABCA11P, LCORL, RHOH, AC111197.1, UTP3, ENSG00000250339, HELQ,
MRPS18C, WDFY3-AS2, WDFY3, MTTP, TRMT10A, CISD2, LRIT3, ENSG00000145391, AC107220.1, RPSAP36, AC096736.1, HPF1, SAP30-DT, SAP30, CFAP97, LRP2BP, ANKRD37, SKP2, LMBRD2, AIG1P1, PLCXD3, NDUFS4, ENC1, WDR41, MEF2C,
LNPEP, MCC, AC063976.1, C5orf15, C5orf24, LINC01844, RNU7-156P, LINC01470, CCNG1, ENSG00000254186, HMMR, NUDCD2, LINC01411, AL138831.2, ENSG00000288904, TRIM38, RPS10P1, HMGN4, ENSG00000290009, APOM, BAG6, UBR2, C6orf141, CRISP1, IMPG1,
AL132875.3, SNAP91, ENSG00000213204, CFAP206, ENSG00000224944, AL022067.1, REV3L, TRAF3IP2-AS1, CCDC28A, CCDC28A-AS1, AL355297.2, TULP4, PACRG, PRKN, ENSG00000188365, AC093620.1, RPA3, TMEM106B, BZW2, CREB5, CHN2, MATCAP2, ANLN, POLD2, CRCP,
AC099398.1, PHTF2, CROT, AKAP9, VPS50, STAG3, GPC2, MOSPD3, EFCAB10, IMMP2L, NDUFA5, ENSG00000242588, ENSG00000273270, LINC-PINT, C7orf33, ZNF775, ANGPT2, AF287957.1, AC034111.2, MIR1322, PPP3CC, FBXO16, AC087623.3, FNTA, SPIDR,
RGS20, BHLHE22, ARFGEF1, ARFGEF1-DT, TPD52, ENSG00000276418, RBIS, SLC26A7, PDP1, CFAP418-AS1, CFAP418, AP002907.1, ENSG00000253477, ENSG00000285982, LINC01609, ENSG00000253819, LOC105375750, ARC, ENSG00000289411, NAPRT, ENSG00000279605, ADCK5, ZNF252P-AS1, ZNF252P, SMARCA2,
KCNV2, CNTLN, UBAP2, RN7SKP114, TMEM8B, HINT2, FRMPD1, TJP2, TMC1, GNA14-AS1, AL390791.1, ZNF782, LOC100288416, ENSG00000250068, PDCL, RC3H2, DNM1, CIZ1, ENSG00000234789, CXorf58, LINC01278, PIN4, CITED1, RTL9, ENSG00000241743,
NKAP, RTL8B, MCF2, ATP11C, UTS2, TMEM201, CTNNBIP1, ENSG00000236936, LINC00339, LINC01635, ENSG00000289694, RHCE, MACO1, SPOCD1, EIF3I, TMEM234, MIR3605, ZMYM1, TRAPPC3, TMEM269, CDC20, CDC20-DT, ENSG00000236200, ST3GAL3, LOC124904721,
ENSG00000227857, ENSG00000225762, CDKN2C, SCP2, SLC1A7, TCEANC2, MIR4781, OMA1, AL035411.3, RPE65, ENSG00000237552, ENSG00000233333, PTGFR, ENSG00000234683, CTBS, LINC02801, ENSG00000223745, ABCA4, DPYD-AS2, LOC124900440, GNAT2, CYMP, LOC100421116, RNVU1-14, AC245014.3,
ITGA10, LIX1L, LOC124904613, ENSG00000232265, VPS45, MIR4257, TUFT1, AL365436.2, ILF2, GATAD2B, LOC101928059, ENSG00000271267, TMEM79, SMG5, MEF2D, ENSG00000231700, DCAF8, DCAF8-DT, LOC124904671, RNA5SP65, ATP1B1, RN7SL269P, FMO2, TNR, AL137796.1,
TOR1AIP2, KIAA1614, LINC01699, CRB1, ENSG00000287989, ELF3, ENSG00000234678, UBE2T, MYOG, GYG2P2, LEMD1, BLACAT1, AVPR1B-DT, RUMY1, SRGAP2, FDPSP8, PACC1, SMYD2, ENSG00000223869, H3-3A, ENSG00000272562, C1orf198, ENSG00000229228, SIPA1L2, MTND4P10,
MTND4LP21, MTND3P8, MTCO3P46, RNU6-947P, AL591623.1, OR2W5, LINC00705, ASB13, AL356113.1, RN7SKP220, RN7SL398P, HNRNPF, MRLN, ANK3, AL592430.2, SGPL1, ENSG00000289738, AC073176.2, ZNF503, ZNF503-AS2, AC010997.3, AC024603.1, KCNMA1-AS2, LINC00856, RNY3P12,
PDE6C, SFXN3, LINC02661, DUSP5, PNLIPRP1, SHTN1, SNORA19, LOC124900296, AL354950.1, ADM, RPL36AP37, HIPK3, AL137224.1, ENSG00000215380, SLC1A2, HSD17B12, C11orf96, AC044839.2, LARGE2, MIR3160-1, MIR3160-2, ATG13, HARBI1, FNBP4, TRIM51G,
AP000777.2, TMEM109-DT, CHRM1-AS1, STIP1, ENSG00000288852, ENSG00000289486, MIR7155, CFL1, SPTBN2, LRRC51, ENSG00000280269, KCTD14, AP003086.2, ENSG00000255396, EED, MIR548L, CCDC82, MTND2P26, MTCO1P15, RNA5SP349, AP000462.1, CADM1-AS1, AP000997.3, ROBO4, HEPN1,
RNU4ATAC16P, RAD52, ANO2, ING4, AC125494.1, LRRC23, CLEC12B, TAS2R10, FAM234B, ENSG00000256346, RPL7P6, KCNJ8, ENSG00000233381, RNU6-1069P, SLC38A2, AC008035.1, ENSG00000257905, ASB8, OR5BT1P, ATF1, ENSG00000257137, LINC00592, SOAT2, PRR13, ENSG00000257379,
CMARR, RN7SL390P, RNF41, ARHGAP9, CDK4, XPOT, TBK1, HMGA2-AS1, LINC02408, SAXO6, ZDHHC17, MIR618, PPFIA2, ENSG00000257725, PLXNC1, AC073655.3, CEP83, ENSG00000289437, FAM149DP, ENSG00000274819, SPIC, UQCC6, RIC8B, ENSG00000257545, KCTD10,
GPN3, FAM216A, AC089999.1, AC004263.1, SETD1B, AC026358.1, ZNF26, XPO4, LINC01053, ENSG00000237585, AL138963.1, Metazoa_SRP, SIAH3, ZC3H13, CPB2-AS1, SERPINE3, DIAPH3-AS1, H3P36, DACH1, LOC100288208, ENSG00000226240, DCT, GGACT, ENSG00000261057, ADPRHL1,
RPGRIP1, TRAJ14, TRAJ13, NOVA1, HEATR5A, DHRS7, WDR89, LOC105370532, ENSG00000259160, RDH11, SRSF5, COQ6, FAM161B, TTLL5, ERG28, VASH1, AF111169.1, AL355095.1, KCNK10, AL137230.1, RNU6-366P, UBR7, GON7, AL160313.1, MIR4309,
AC100836.1, ENSG00000287280, CHRM5, TUBAP11, AC114546.2, SPRED1, SRP14, SRP14-DT, RPLP0P10, AC020661.2, INO80, AC073657.1, RNU6-353P, AC051619.7, ENSG00000259221, RSL24D1, TCF12, AC018904.2, GTF2A2, BNIP2, SNX1, UBAP1L, C15orf61, IQCH-AS1, RPLP1,
ENSG00000261606, SNUPN, RPS17, ENSG00000284803, ENSG00000278013, SEC11A, LINC01584, ENSG00000279945, RNU7-195P, MESP2, GDPGP1, CIB1, ENSG00000284626, RCCD1, ENSG00000258384, ENSG00000272888, ENSG00000259275, EEF2KMT, TXNDC11, ENSG00000280265, EEF2K, TMEM219, AC093512.1, ZNF48, LINC02168,
ENSG00000260057, AC026462.5, IRX5, SNORA70D, AC092134.3, MIR6775, ENSG00000279872, RN7SL33P, TXNDC17, KIAA0753, LOC122526780, KDM6B, ENSG00000280198, LINC01563, ENSG00000266416, TNFAIP1, IFT20, SLC13A2, SEZ6, ENSG00000264031, LOC124904117, ENSG00000278977, MIR4724, ENSG00000263435, ENSG00000279674,
AC243773.2, ENSG00000266048, LRRC37A11P, RN7SL399P, RNU6-1137P, CCDC43, ENSG00000279879, CALCOCO2, ENSG00000204584, SMIM36, LOC101927557, BRIP1, TLK2, RNU6-446P, DDX5, CACNG5, RPL36AP48, AC007448.3, SOX9-AS1, AC011120.1, AC097641.2, NT5C, SNORD1B, SNORD1A, MXRA7,
ENSG00000267506, TIMP2, PVALEF, ENSG00000279692, CSNK1D, TYMS, ENSG00000235422, DLGAP1-AS3, AP000864.1, MC5R, AP005242.3, SLC35D4, ENSG00000279319, LOC105372126, ALPK2-AS1, CPLX4, RN7SL342P, AC090337.2, DOK6, ENSG00000265698, SMIM44, ZNF558, MBD3L1, AC008759.3, MIR6793,
DHPS, ENSG00000285589, DNASE2, AC020934.2, MAP1S, KXD1, ZNF100, ENSG00000289187, LINC01782, FXYD3, HNRNPL, LINC01480, L34079.2, ZNF227, NECTIN2, ENSG00000267348, PPP1R37, PPP1R13L, POLR1G, FOSB, CCDC106, AC003682.1, LINC01871, MBOAT2, ADAM17,
ENSG00000271855, AC092687.2, LINC00570, AC106875.2, LINC00276, LINC01376, LAPTM4A, TP53I3, PCARE, YPEL5, ENSG00000235997, LINC00486, ENSG00000289545, CYP1B1, VDAC1P13, ATP6V1E2, CALM2, ENSG00000273269, FBXO11, LOC100506235, LOC105374593, ENSG00000237887, AC010733.2, ENSG00000230525, PPP3R1,
LOC102724482, AC012355.1, TRIM64FP, FHL2, ERCC3, AC068282.1, MAP3K19, ZEB2, KIF5C, ENSG00000286335, UPP2-IT1, TBR1, AC009487.1, SP5, LINC01124, MIR933, AC096649.1, ATF2, AC079305.1, AC133106.1, GLS, HECW2, NDUFB3, HYCC2, ENSG00000241790,
KRT8P52, METTL21A, TTLL4, DNPEP, ENSG00000228681, KCNJ13, LOC105373953, IFT54, STK35, ENSG00000241690, C20orf141, PTPRA, PCNA, BTBD3-AS1, RIN2, AL121772.2, CBFA2T2, ENSG00000228958, CDC42P1, SCAND1, RPS3AP3, WFDC10B, MIR3617, UBE2V1, TPD52L2,
ENSG00000268858, ENSG00000290226, ENSG00000235609, ENSG00000288536, MIR99AHG, LOC105372747, ENSG00000178457, KRTAP24-1, ENSG00000237138, CBR3, CBR3-AS1, C2CD2, ENSG00000253691, SLC25A18, BCL2L13, COMT, HPS4, Z95114.4, GTPBP1, SYNGR1, SLC25A5P1, TTLL1, EGOT, TADA3, ARPC4,
ARPC4-TTLL3, ENSG00000228242, AC090948.2, LINC00691, RNA5SP125, ENSG00000230807, AC123023.1, RNA5SP129, EXOG, ENSG00000284669, ENSG00000285539, SACM1L, ENSG00000230530, SPMIP3P1, RPS27P30, TRAIP, RBM5, CISH, MAPKAPK3, ENSG00000275956, RNA5SP133, TASOR, FEZF2, PRICKLE2-AS1, ENSG00000241101,
SLC25A26, LINC00870, LINC00971, ENSG00000239614, ARL6, IMPG2, ATP6V1A, ENSG00000242816, B4GALT4, CD80, AC079841.2, SEMA5B, PDIA5, AC108673.3, FAM86HP, ENSG00000250592, BFSP2-AS1, SRPRB, AC080128.2, ANAPC13, CEP63, ENSG00000288700, LINC01210, CEP70, ENSG00000248374,
MBNL1, PLCH1, KCNAB1, TIPARP, LINC00881, ENSG00000289409, IFT80, SMC4, FNDC3B, AC007953.1, LOC105374235, MFN1, USP13, EPHB3, ENSG00000197099, AC112907.1, ENSG00000246095, AC099550.1, ZCCHC4, CHRNA9, LOC124900848, RNU6-931P, DANCR, LOC107986281, MIR4449,
LNX1, LINC02429, LOC105377672, YTHDC1, RUFY3, AC009570.1, RPL7AP26, MIR575, C4orf36, RAP1GDS1, ENSG00000214559, CXXC4, RNU6-289P, MAD2L1, ENSG00000250938, BBS7, BBS7-DT, BLTP1, AC108075.1, NOCT, LOC105377451, TBC1D9, ENSG00000273472, ENSG00000285783, HSPD1P5,
RN7SKP235, LINC01179, AC091849.2, LINC02213, LINC02223, RNU6-1079P, NPR3, LINC02120, ENSG00000286656, ENSG00000289206, ENSG00000249069, SLC38A9, ENSG00000253801, HEXB, ENSG00000285000, ENSG00000250437, ADGRV1, RGMB, LOC105379100, PDZPH1P, ENSG00000278958, STARD4-AS1, AC008494.3, PGGT1B, COMMD10,
ENSG00000271918, AC010424.3, ENSG00000250603, VTRNA2-1, Vault-3, LOC124901075, KLHL3, TAF7, ENSG00000288095, FGF1, ENSG00000225869, PDE6A, RBM22, MIR1303, ENSG00000224012, ENSG00000279739, ENSG00000254192, GRM6, CANX, AC008443.4, AL157373.2, ENSG00000285639, C6orf62, BTN1A1P1, H2AC15,
H2BC17, H2AC17, ZSCAN31, ENSG00000289467, ENSG00000290051, SAPCD1, RNF5, AGPAT1, TULP1, PEX39, ENSG00000236164, RNU7-65P, LRRC1-DT, EYS, LOC124900219, SNHG5, HTR1E, ENSG00000217776, HSPD1P10, CNR1, MIR2113HG, ENSG00000232699, TSTD3P, ENSG00000228082, ENSG00000287397,
OSTM1, NR2E1, FOXO3, LINC00222, CEP85L, RNA5SP217, SAMD3, ENSG00000236378, STXBP5-AS1, AL445123.2, MTHFD1L, FBXO5, AL080276.2, MTRF1L, MIR4466, ELFN1-AS1, ICA1, PHF14, ARL4A, AGMO, SNORD93, BBS9, HERPUD2, HERPUD2-AS1, SEPTIN7,
ENSG00000234457, AC007349.2, ENSG00000226212, ZNF92, LOC105375344, POM121, AC211476.2, RSBN1L, SEMA3A, ZBED8L, PMS2P12, ORAI2, ENSG00000235354, ENSG00000228393, ENSG00000229982, SLC13A4, CREB3L2, DENND11, RNU7-20P, RNY3, LINC00208, LONRF1, AC079193.2, AC091185.1, BNIP3L,
SDAD1P1, AC090150.2, CLU, LOC107986935, ENSG00000253993, BUD31P1, LNCMB2, LINC01605, ADAM9, ZMAT4, LOC101929268, ENSG00000254314, AC068389.1, ENSG00000253623, CSPP1, COPS5, ZFHX4, RNU7-174P, ENSG00000227753, LOC124906712, AC087439.2, INTS8, ENSG00000253105, AP001330.5, ENSG00000253669,
AP000428.2, EXT1, TBC1D31, ZHX1, RN7SL329P, SLA, PTK2, LYPD2, FREM1, ADAMTSL1, SLC24A2, FOCAD-AS1, CDKN2A, NOL6, DNAI1, FAM219A, IL11RA, FBXO10, RPS20P25, RNU6-1035P, ENSG00000219928, ZNF462, UGCG, ENSG00000282897, PHF19,
GSN, GSN-AS1, KRT18P67, MAPKAP1, ENSG00000229582, AL589923.1, LOC101929116, ENSG00000234705, LOC124900275, TUBB4B, GPM6B, GEMIN8, CDKL5, RS1, SH3KBP1, MED14, ENSG00000234636, JADE3, CACNA1F, AKAP4, KANTR, AL591212.1, ARR3, MIR374A, MIR545,
UPRT, ENSG00000271400, THOC2, RN7SL190P, MIR505, RPL22, RERE, RNU6-304P, UBE4B, RNU6-777P, LOC124904769, MATN1-AS1, ZMYM6, ENSG00000271741, MEAF6, EFCAB14, STIL, LINC01755, PLPP3, PKN2-AS1, SEC63P1, LOC124904580, ENSG00000226952, DPH5, DPH5-DT,
VAV3-AS1, AMPD2, STRIP1, LOC105378895, PHTF1, RSBN1, AL137856.1, WDR3, GDAP2, SHC1, CKS1B, MSTO1, MIR9-1HG, DUSP12, CCDC190, RABGAP1L-AS1, ENSG00000261831, STX6, RGS16, GS1-204I12.4, CACNA1S, PPP1R15B, ENSG00000288934, ENSG00000227887, CAMK1G,
NEK2, ENSG00000235182, GPATCH2, SPATA17, MIA3, ENSG00000177770, CCSAP, RN7SKP276, LINC01736, TTC13, ARV1, ARID4B, GGPS1, TBCE, B3GALNT2, MTND5P19, CHRM3-AS2, DCLRE1C, RSU1, LOC105376435, AL358780.1, SPTLC1P1, RBP3, TIMM23B-AGAP6, TIMM23B,
PARG, PSAP, AL731575.1, PRXL2A, LIPA, AL157400.4, AL139124.1, RRP12, SLC68A1, ADD3-AS1, SHOC2, BBIP1, HABP2, HMX3, ENSG00000255018, SPON1, MIR6073, AC103794.1, NAT10, ENSG00000289526, SLC1A2-AS1, ENSG00000280321, MADD, CTNND1, ENSG00000271100,
ATG2A, PPP6R3, FAM76B, CEP57, MMP10, AP002755.1, ENSG00000271412, SNORD14E, ENSG00000229386, CCDC15, CCDC15-DT, ENSG00000285735, ENSG00000111671, RPL13P5, ENO2, LINC02366, APOLD1, LMO3, LINC02909, TSPAN11, RPL31P50, NELL2, PFKM, LIMA1, PFDN5,
ENSG00000288663, ENSG00000257576, LOC128125814, MON2-AS1, MIR548C, MIR548Z, TRHDE, LNCOG, SYT1, DCN, ENSG00000257345, KRT19P2, MIR492, AC078929.1, CRY1, PRDM4, HVCN1, TPCN1, FBXW8, MORN3, ZCCHC8, ENSG00000234685, ENSG00000262619, LINC00327, ENSG00000279550,
PAN3, PROSER1, NHLRC3, SLC25A30, ENSG00000251015, VPS36, CKAP2, CKAP2-DT, TDRD3, RBM26, RBM26-AS1, LOC105370315, ENSG00000238344, AC243965.2, RNF31, PSME2, ENSG00000259529, LINC02293, HEATR5A-DT, AL352984.1, EGLN3, L2HGDH, DMAC2L, GNPNAT1, CDKN3
